Transcription factor: ZNF200 (zinc finger protein 200)
Species: Homo sapiens
Database: ChEA3 tissue library, innate immunity
Content: genes co-expressed with the factor in samples of this tissue

Co-expressed genes (300):
IL7, TTC38, ACOX3, ATF7IP2, STAT4, RNF216P1, DCP1A, PHF11, SOCS3, N4BP2L1, GTF2B, TRIM25, TNFAIP8, PML, SLC25A28, TINF2, ADA, SLAMF1, PPP3CC, IL15, PRPF3, ZNF277, SLAMF7, RIPK1, BATF2,
TRAF3IP2, IL1RN, MASTL, SOD2, CCDC200, ELL, SP110, DYRK3, MAMLD1, APOL2, CTD-3088G3.8, ARID5A, IL15RA, TRIP10, TICAM1, SHFL, ELK1, RNF19B, GPRC5A, GPR132, IFIT5, TNIP3, KLF9, NOD1, ZNFX1,
NECTIN2, RIPOR3, TDRD7, NOCT, SSTR2, IL10, SMIM3, RND1, MEFV, DDX60L, BCL3, ANKLE2, ICAM1, PTX3, CGAS, HPN, B3GNT7, RELA, IFI44, EHD1, SP140L, CYRIA, IL27, NFKB2, RIGI,
RBBP8, SOCS1, TRIM26, ABTB2, WBP4, CFAP99, PANX1, CDCA4, KMO, PTPN2, NEURL3, CTNNBL1, FKRP, DNAJB6, SLCO3A1, GCH1, ALKBH1, SH2D3A, PTGES3P1, DDX52, GBP2, STRIP2, PTPN1, TNFSF9, ELOVL7,
LITAF, MAD2L1BP, ZC3H12A, HIVEP2, SFTPB, ACOD1, FFAR3, ABI1, HELZ2, TRAF1, NKX3-1, ADCY10, CDC42EP2, PNPT1, RP11-234B24.6, TNIP1, SBNO2, DHX58, CASP5, TENT2, OASL, TJP2, PTGIR, SWT1, DUSP2,
STAT3, HERC6, STX5, ITPKC, RHCG, RTP4, SLC41A2, ZC3HAV1, MX2, SCN1B, APOL1, SQOR, WI2-1896O14.1, HLX, NABP1, MB21D2, DYNLT1, ETV7, TICAM2, PFKFB3, RBM22, CD40, CMAHP, BLZF1, TRMT44,
PDGFRL, TNFAIP3, GBP1P1, CD274, LACTB, MLKL, ZBTB42, SERPINB1, FLT4, PARP12, LRRFIP2, ISG20, HYLS1, ZNF574, BCL2A1, IFIH1, LRG1, BBS12, CCL4, ZNF526, ATP10A, ADRB2, SP100, HAS1, CDKN1A,
PAXIP1, FPGS, GCNT4, STAT5A, PI4K2B, TMEM217, MOV10, RBM7, PRXL2C, GMEB2, RHOU, NANS, NCOA7, WDR5B, STK17A, ADORA2A, TNFAIP2, HES4, MMAA, APOM, PNRC1, WTAP, CASP10, TMEM39A, B4GALT5,
RIN2, ACOT9, MCOLN2, PGM5, RNF122, ELL2, DDX60, OGFR, HDX, SYDE1, NIPAL4, EZH2, GJB2, CASP4, PLGRKT, C2orf76, BAG1, NDST2, DRAM1, RSAD2, RNF31, RHBDF2, RP11-465B22.3, PLAGL1, TMEM63B,
NFKBIA, ADPRS, SLC9A8, CYLD, SAV1, ASTL, MAX, SPSB1, STK3, ERO1B, NAMPT, TMEM185B, MGAM, ADCY10P1, PLA2G4A, CMPK2, TMEM140, RP11-705C15.2, HERC5, TXK, IRF9, PRDM8, DCUN1D3, ZNRF2, DNAAF1,
PLEKHN1, AL356289.1, PRDM12, IL1R1, SAT1, SDC4, UBA52P7, IRF1, PARP14, APOL6, MMP19, TSLP, SULT1C5P, PTGS2, CFLAR, CDKN2B, URGCP, MICA, MAP3K8, TRADD, HAPLN3, ARL5B, ZNF267, GRAMD2B, TEC,
SPATA2, NAPA, DRC12, UBE2Z, RP2, RP11-98J23.1, CEBPD, NDUFA9, IRF2, ACTN2, CYP7B1, ETV3L, RP11-726G1.1, POM121L1P, DMRTC2, CH17-472G23.4, FSD1L, MAGEA10, HS3ST3B1, LCP2, TSPAN31, IFI35, AKR1D1, TRIM5, ATXN7L1
